HSPE1-MOB4 (Homo sapiens): relations recorded in curated interaction databases

HSPE1-MOB4 interacts with CCNF (BioGRID) [PMID 36114006]; CEP55 (BioGRID) [PMID 25659891]; IGF2BP3 (BioGRID) [PMID 35031058]; NHLRC2 (BioGRID) [PMID 31594818]; PPP2CA (BioGRID) [PMID 35271311]; RAF1 (BioGRID) [PMID 36244648]; STK26 (BioGRID) [PMID 35271311]; TRIM67 (BioGRID) [PMID 36215168]; ZRANB1 (BioGRID) [PMID 35944360].